# MGA

Organism: Homo sapiens
Source: miEAA, miRTarBase mature

microRNAs (2):
hsa-miR-335-5p, hsa-miR-21-5p
